Structure: embryonic/larval abdominal 7 intrasegmental apodeme 1
Species: Drosophila melanogaster
Database: Alliance of Genome Resources curated wild-type expression
Description: Any embryonic/larval A1-7 intrasegmental apodeme 1 (FBbt:00001021) that is part of some abdominal segment 7 (FBbt:00000028).
Identifier: FBbt:00001027
Parent terms: is a embryonic/larval A1-7 intrasegmental apodeme 1; part of larval abdominal segment 7

Genes expressed here (1):
- alien (alien): (embryonic stage, protein expression) PMID:8817453
